Organism: Schizosaccharomyces pombe
Source: PomBase single-locus phenotype annotations

Genes whose perturbation gives this phenotype (8):
- lys4 (homocitrate synthase): lys4delta (deletion, competitive growth assay) PMID:20537132; lys4-95 (unknown, Not assayed or wild type, cell growth assay) PMID:3142867; lys4- (unknown, Not assayed or wild type, cell growth assay) PMID:17622533; 1 more
- lys7 (alpha-aminoadipate reductase phosphopantetheinyl transferase Lys7): lys7delta (deletion, competitive growth assay) PMID:20537132; lys7delta (deletion, cell growth assay) PMID:12127488; lys7-2 (unknown, Not assayed or wild type, cell growth assay) PMID:3142867; 2 more
- lys2 (homoaconitate hydratase Lys2): lys2delta (deletion, competitive growth assay) PMID:20537132; lys2-97 (unknown, cell growth assay) PMID:16491385; lys2-97 (unknown, Not assayed or wild type, cell growth assay) PMID:3142867; 2 more
- mce1 (citrate transporter): mce1delta (deletion, cell growth assay) PMID:27887640
- lys12 (homoisocitrate dehydrogenase Lys12): lys12delta (deletion, competitive growth assay) PMID:20537132; lys12- (unknown, Not assayed or wild type, cell growth assay) PMID:17622533
- lys1 (aminoadipate-semialdehyde dehydrogenase): lys1-131 (unknown, Not assayed or wild type, cell growth assay) PMID:8590485; lys1-131 (unknown, Not assayed or wild type, cell growth assay) PMID:3142867; lys1-131 (unknown, Not assayed or wild type, cell growth assay) PMID:8590464; 3 more
- lys9 (saccharopine dehydrogenase): lys9delta (deletion, competitive growth assay) PMID:20537132
- lys3 (saccharopine dehydrogenase Lys3): lys3-37 (amino_acid_mutation, Not assayed or wild type, cell growth assay) PMID:3142867; lys3-1 (amino_acid_mutation, Not assayed or wild type, cell growth assay) PMID:17622533; lys3- (unknown, Not assayed or wild type, cell growth assay) PMID:17248775; 1 more

Further genes annotated to more specific terms (1):
- sod1 (superoxide dismutase Sod1)

Phenotype: growth auxotrophic for lysine
Auxotrophy in which a cell is unable to synthesize lysine, and therefore requires lysine in the medium for vegetative cell growth.
Identifier: FYPO:0000039
Synonyms: growth auxotrophic for lysine during vegetative growth; lysine auxotrophy
Parent terms: is a auxotrophy
Child terms with annotated genes: growth auxotrophic for lysine and methionine (1); growth auxotrophic for lysine and cysteine (1)
